Organism: Caenorhabditis elegans
Source: WormEnrichr library GO Biological Process AutoRIF
Set type: genes linked to the term through PubMed papers that mention both

Genes (26):
smo-1 rcq-5 egl-43 his-24 lin-1 nhr-67 mep-1 egl-27 daf-16 anmt-1 lgx-1 lin-39 set-2 rba-1 lag-2 lin-40 rbr-2 coel-1 gad-3 ash-2 chts-1 ubc-9 lin-12 fos-1 ftt-2
sir-2.1

Gene list: protein deacetylation (GO:0006476)
